Transcription factor: MAFF (MAF bZIP transcription factor F)
Species: Homo sapiens
Database: ChEA3 tissue library, lymphatic
Content: genes co-expressed with the factor in samples of this tissue

Co-expressed genes (300):
PRRG3, ZNF688, SPATA4, NCALD, KCNJ2, ZNG1E, HIF3A, TNFSF13B, GREM1, RGS16, BTBD9, SLC25A48, LCMT2, NEK8, MARCHF6, SENP5, ZNF302, RP11-694O4.1, AC006509.7, KCNJ15, RP11-154D6.2, CD47, USP8, WIPF3, HMGN1P14,
MIXL1, MYOG, RP11-24B13.2, RPS6KA6, LRTM1, SHOX, GBP1P1, CFAP251, MLLT3, HS3ST1, LIPH, LIN52, MAST4, GTF2H5, APOBEC3D, TRIM13, ST8SIA1, GTF2IP13, MARVELD2, KLLN, UBE2N, CCDC170, LYPD4, RP11-113I24.1, VLDLR,
SLC60A2P1, NEUROD2, CACNA1A, RHOXF2B, FAM107A, NTNG1, HSPA4, NOG, AC000367.1, PLEKHA3, BTBD7P1, MYADML, SINHCAFP3, FGF23, RP11-38O23.4, BROX, SENP7, HNF4A, VRK3, YIPF4, NABP1, KCNJ3, B3GNT7, LRRC4C, PAN3,
CSTF1, TTPAL, BTN3A2, AMFR, HTATSF1P1, ENPP1, PPM1N, OR7M1P, LEKR1, SCIN, CRB1, NR6A1, CTD-2290C23.1, RP11-1109M24.13, RP3-497J21.1, SPINK2, RP11-217O12.1, ARIH1, SRGAP3, CARMIL1, SCYL3, XCL2, MTCYBP3, HEPACAM, DLX6,
RPL5P13, RP11-556O9.4, ELAPOR1, RASGEF1B, RPL7AP60, RP3-499B10.3, TTLL10, RAB11FIP1, CEP43, SLITRK2, AXL, IL23R, TTC17, CD200R1, ZBTB8OSP1, PLEKHN1, RP1-309K20.6, EEF1DP3, TBR1, TSPAN32, XCL1, TRGV9, CALHM2, SLC61A1, IPCEF1,
RPL23AP46, RP11-266L9.4, AC107983.4, IFITM2, ZBTB8OSP2, PIGY, TRDC, TNFSF11, RARG, RP11-15B24.5, RPS3AP46, STAC, TSPYL4, B3GAT2, IL1R1, RP1-209B5.2, LST1, PPIAP7, MTMR8, ZNG1C, AC107982.4, RAB12, ARHGAP15, LIF, RP3-323K23.3,
RTKN2, CEP83, GMFB, MTND5P2, RP11-209A2.1, PRH1, MTND2P8, RP11-167N4.4, ZFP36L1, L34079.2, AC002310.13, EEF1A1P3, RP11-396M11.1, WBP1LP1, IFITM1, RP11-624D20.1, TRGC1, TIMM50, ANKDD1B, CATSPER1, EMP3, GNGT1, TTC28, AC104978.1, CD300LF,
RPL17P49, USP41P, SNRPGP2, CYP24A1, EFHC2, CFL1P4, RPL37AP1, AC006033.22, RP5-1009N12.1, RPL31P33, IL4I1, LMOD3, BCAS1, TIAM1, IFNL1, BCDIN3D, TMEM106B, AHI1, RP11-2H8.4, CTD-3074O7.11, TRBVB, RPL7P49, PTGDR, RP3-522P13.1, FAM120B,
GALNTL5, SMAP1, RBMS2P1, PDE6G, RNF168, TUBGCP4, GAPDHP28, GALC, RP5-1163L11.2, EMBP1, FXYD5, LRRFIP1, ZNF121, KRT86, TNFRSF4, BCAS2P2, AC055733.1, ATP5F1EP2, RP11-40H20.5, C16orf54, CTC-273B12.7, AC005336.5, SCML4, PIGM, ZNF81,
RAPGEF6, LRRC69, TLDC2, UBTFL11, AL358852.1, PLD6, IL17RE, KLRF2, RPL15P3, EFCAB8, CTD-2576D5.3, SLC5A2, RP11-76H14.2, AC073610.5, FAM124A, RP11-190C22.1, GIT2, RP11-232D9.1, LSM3P4, SEC14L1P1, PPP1R9A, AC010412.1, AC022405.1, TBC1D31, FARS2,
VWA5A, RP11-420H19.3, HSP90AB4P, TNFSF14, FLT3LG, MTHFD2P1, RP11-538P18.1, ZBTB16, AC021016.7, ZC2HC1C, ADGRD1, GPM6A, COL23A1, RP13-228J13.5, RP11-317B3.2, GFOD1, TMEM229B, TADA1, NECAP1P2, BMP8B, ZNF725P, SPN, ACTG1P23, SMPD4P1, RPS23P8,
CARD9, TXK, CATSPER2P1, ATAD2B, KB-1396H2.2, MTND6P18, EXPH5, RP11-382A20.1, OTUD5, IL27RA, AL513412.1, RP11-972K6.1, SCN1B, MTCO3P13, PLEKHF1, SNAP29, COMMD4, AP000350.10, SF3A3P2, CAPN12, MIDEAS, KIT, AC010677.5, RP11-271K11.5, RP11-627K11.1
